# PHENYLHYDRAZINE

Organism: Homo sapiens
Source: Probes & Drugs

Targets (9):
- CYP2C9 (cytochrome P450 family 2 subfamily C member 9): cellular pActivity 5.22
- IDO1 (indoleamine 2,3-dioxygenase 1): biochemical pActivity 6.62; cellular pActivity 5.89
- CYP2C19 (cytochrome P450 family 2 subfamily C member 19): cellular pActivity 5.3
- ALOX15 (arachidonate 15-lipoxygenase): biochemical pActivity 5.78
- PTGS2 (prostaglandin-endoperoxide synthase 2): cellular pActivity 5.82
- CYP3A4 (cytochrome P450 family 3 subfamily A member 4): cellular pActivity 6.05
- LMNA (lamin A/C): biochemical pActivity 7.5
- CYP1A2 (cytochrome P450 family 1 subfamily A member 2): cellular pActivity 5.1
- CYP2D6 (cytochrome P450 family 2 subfamily D member 6 (gene/pseudogene)): cellular pActivity 5.52
